Set: PMC3210466__F1
Species: Homo sapiens
Database: Harmonizome dataset PFOCR Pathway Figure Associations 2024
Description: MTOR signaling pathways (Pathway Figure Optical Character Recognition, )
Study: PMC3210466
Link: https://pfocr.wikipathways.org/figures/PMC3210466__F1.html
Set type: pathway
Association: protein-pathway associations extracted from figures in published literature
Measurement: association by literature curation

Genes (8):
- TSC1 (TSC complex subunit 1)
- PTEN (phosphatase and tensin homolog)
- RICTOR (RPTOR independent companion of MTOR complex 2)
- DISC1 (DISC1 scaffold protein)
- RHEB (Ras homolog, mTORC1 binding)
- EIF4E (eukaryotic translation initiation factor 4E)
- TSC2 (TSC complex subunit 2)
- MTOR (mechanistic target of rapamycin kinase)
